Organism: Saccharomyces cerevisiae S288C
Source: Saccharomyces Genome Database phenotype annotations

Genes whose perturbation gives this phenotype (3):
- MET7 (tetrahydrofolate synthase): null, classical genetics, 30% decrease in UTP levels PMID:31647103
- URA6 (bifunctional uridylate/adenylate kinase): conditional, classical genetics, elevated temperature (37°C), UTP and CTP pools fall to 10-15% of wild-type levels after 30 min at the restrictive temperature PMID:3025561
- URA8 (CTP synthase URA8): null, classical genetics PMID:8121398

Phenotype: chemical compound accumulation: decreased (UTP)
Parent terms: is a chemical compound accumulation: decreased
